# MFSD2A

Organism: Homo sapiens
Source: miEAA, NPInter mature

microRNAs (65):
hsa-miR-539-5p, hsa-miR-212-3p, hsa-miR-19a-3p, hsa-miR-940, hsa-miR-24-2-5p, hsa-miR-3190-5p, hsa-miR-29b-2-5p, hsa-miR-27a-3p, hsa-miR-148a-3p, hsa-miR-4308, hsa-miR-1298-5p, hsa-miR-634, hsa-miR-1182, hsa-miR-641, hsa-miR-508-3p, hsa-miR-1253, hsa-miR-1910-5p, hsa-miR-495-3p, hsa-miR-518a-3p, hsa-miR-185-3p, hsa-miR-624-3p, hsa-miR-3185, hsa-miR-483-3p, hsa-miR-146a-3p, hsa-miR-146b-3p,
hsa-miR-19b-1-5p, hsa-miR-1263, hsa-miR-376c-3p, hsa-miR-4255, hsa-miR-640, hsa-miR-130a-3p, hsa-miR-627-5p, hsa-miR-514a-3p, hsa-miR-3132, hsa-miR-514b-3p, hsa-miR-1268a, hsa-miR-604, hsa-miR-2114-3p, hsa-miR-338-3p, hsa-miR-1180-3p, hsa-miR-1226-3p, hsa-miR-1206, hsa-miR-505-3p, hsa-miR-924, hsa-miR-323a-3p, hsa-miR-520a-3p, hsa-miR-4268, hsa-miR-455-3p, hsa-miR-328-3p, hsa-miR-128-3p,
hsa-miR-198, hsa-miR-525-3p, hsa-miR-27b-3p, hsa-miR-423-3p, hsa-miR-365a-3p, hsa-miR-548m, hsa-miR-527, hsa-miR-888-3p, hsa-miR-3151-5p, hsa-miR-4289, hsa-miR-494-3p, hsa-miR-148b-3p, hsa-miR-3125, hsa-miR-200c-3p, hsa-miR-671-3p
